Organism: Homo sapiens
Source: Enrichr library Rummagene transcription factors
Set type: gene sets mined from supplementary tables of open-access papers
Resource: https://rummagene.com/

Genes (1368):
A1BG, ABAT, ABCA8, ABCA9, ABHD12B, ABI3BP, ABLIM1, ACKR4, ACMSD, ACOD1, ACSL5, ACSM3, ACSS1, ACTA2, ACTBL2, ACTG2, ACTN2, ACVRL1, ADAM19, ADAM23, ADAM28, ADAM33, ADAM8, ADAMTS10, ADAMTS12,
ADAMTS2, ADAMTS3, ADAMTS4, ADAMTS7, ADAP1, ADGRF3, ADGRF4, ADH1A, ADH1B, ADH1C, ADM2, ADPRH, ADPRHL1, ADRA1D, ADTRP, AFF2, AGBL2, AGTRAP, AHDC1, AHNAK2, AHR, AIM2, AKR1C1, AKR1C2, AKR1C3,
AKR1C4, AKR7A2, AKR7A3, AKR7L, ALDH1A1, ALDH1B1, ALKBH6, ALPK1, AMZ1, ANGPTL1, ANGPTL4, ANKRD1, ANKRD22, ANKRD53, ANKRD65, ANO3, ANO4, ANPEP, ANXA10, AP1S3, APLN, APLP1, APOBEC3B, APOBEC3D, APOBEC3F,
APOBEC3G, APOBEC3H, APOE, APOL1, APOL2, APOL3, APOL4, APOL6, AQP11, AQP3, ARB2A, ARHGAP11A, ARHGAP15, ARHGAP20, ARHGAP25, ARHGAP27, ARHGAP42, ARHGAP9, ARHGEF26, ARHGEF3, ARHGEF5, ARL9, ARMCX4, ARRB1, ARSI,
ART3, ASCL2, ASIC1, ASPHD2, ATF3, ATP10A, ATP10B, ATP2B4, ATP6V1B2, ATP7B, ATP8A2, B2M, B3GALT4, B3GNT5, B4GALT6, BAIAP2L1, BATF2, BATF3, BCAN, BCHE, BCL11A, BEGAIN, BEX1, BEX2, BHLHE41,
BIRC3, BLTP3A, BMAL2, BMP6, BMP8A, BMP8B, BNC1, BRD3, BRINP3, BST2, BTG2, C1QTNF1, C1R, C1RL, C1S, C2, C3, C4A, C4B, C4B_2, CA11, CA13, CA2, CA9, CABLES1,
CABP1, CACNA1H, CACNG6, CACNG8, CADPS, CADPS2, CALB2, CALCOCO2, CALHM6, CAMK1G, CAMK2A, CAND2, CARD10, CARD9, CARNS1, CASP1, CASP4, CASP5, CASP7, CASTOR2, CASTOR3P, CAV1, CAVIN2, CCDC125, CCDC142,
CCDC184, CCDC194, CCDC80, CCIN, CCL2, CCL26, CCL7, CCL8, CCNA1, CCNJL, CCNK, CD226, CD274, CD302, CD37, CD38, CD40, CD47, CD5L, CD7, CD74, CD83, CDC45, CDCP1, CDH1,
CDH10, CDH11, CDH13, CDH20, CDH4, CDK15, CDK18, CDKN2A, CDKN2B, CDON, CEACAM1, CEACAM21, CEACAM5, CEACAM6, CEACAM7, CEBPB, CEBPD, CELF2, CELSR2, CENPA, CEP57L1, CFAP300, CFAP95, CFB, CFD,
CFH, CFI, CGAS, CGNL1, CGREF1, CHAC1, CHI3L1, CHRM3, CHRNA1, CHST1, CHST5, CHST6, CIART, CIDEC, CIITA, CISH, CLDN18, CLDN23, CLDN5, CLEC18A, CLEC18B, CLEC18C, CMKLR1, CMPK2, CMTM1,
CMTM4, CNKSR2, CNN1, CNTN5, CNTNAP2, CNTNAP3, CNTNAP3B, CNTNAP3C, COL10A1, COL12A1, COL15A1, COL1A1, COL24A1, COL4A4, COL4A5, COL4A6, COL5A3, COL6A3, COLEC12, CORO2A, COX14, COXFA4L2, CPA4, CPA6, CPE,
CPEB1, CPEB3, CPNE8, CR1, CR1L, CRABP2, CREG1, CRISPLD1, CRLF1, CRTAM, CRYAB, CRYBG1, CRYBG3, CSDC2, CSF1, CSF3, CSGALNACT1, CSPG4, CSRNP3, CTH, CTSC, CTSO, CTSS, CX3CL1, CXADR,
CXCL1, CXCL10, CXCL11, CXCL12, CXCL16, CXCL2, CXCL3, CXCL5, CXCL6, CXCL9, CYP1A1, CYP1B1, CYP21A1P, CYP21A2, CYP4V2, CYSRT1, DAAM2, DACT3, DAPP1, DAW1, DBNDD1, DCHS1, DCLK1, DCN, DDIT3,
DDIT4, DDO, DDX60, DENND11, DENND1A, DENND2C, DENND2D, DEPP1, DEPTOR, DES, DEXI, DGKG, DGKI, DGLUCY, DHCR24, DHCR7, DHX58, DIP2C, DIPK1A, DKK1, DKK2, DLG5, DLX1, DMKN, DMRT2,
DNM1, DNPEP, DOK5, DPYD, DRP2, DSEL, DTX3L, DUSP1, DUSP2, DUSP9, DYRK4, DYSF, EBI3, EDEM2, EDN1, EEPD1, EFNA3, EFNB1, EFNB2, EFNB3, EFR3B, EGF, EGR2, EGR3, EHF,
EID3, ELFN2, ELOVL7, EML5, ENPP1, EPHA4, EPHA7, EPHB2, EPHB3, EPHB6, EPPK1, EPS8L1, EPSTI1, ERAP1, ERRFI1, ESAM, ESR1, ESRP2, EXOC3L1, EXTL1, F2RL1, FABP4, FADS2, FAM107A, FAM117B,
FAM124A, FAM167B, FAM171A2, FAM171B, FAM174B, FAM186A, FAM186B, FAM20A, FAM241A, FANCL, FARS2, FASN, FAT1, FBF1, FBN1, FBN2, FBXO6, FBXW10, FBXW10B, FCGR2A, FCRLA, FGF20, FGL2, FHL1, FIBCD1,
FIBIN, FILIP1, FITM2, FLT3LG, FOSB, FOXN1, FOXO1, FOXQ1, FRMD3, FRMD5, FRY, FST, FUT1, FZD5, FZD8, GABBR2, GABRQ, GADD45A, GADD45B, GADD45G, GALNT10, GALNT13, GALNT15, GALNT18, GALNT3,
GAN, GAP43, GAREM1, GATA4, GBP1, GBP2, GBP3, GBP4, GBP5, GBP7, GCH1, GCKR, GCSAM, GDF11, GDF6, GDPD5, GFRA1, GHR, GIMAP7, GIMD1, GIPR, GJC2, GJD3, GLB1L2, GLIS3,
GLS, GMNC, GMPR, GOLM1, GPC4, GPD1, GPER1, GPHRA, GPHRB, GPR155, GPR68, GPR87, GPRC5A, GRAMD2B, GREM1, GREM2, GRID2IP, GRIK2, GRIK4, GRIN3A, GRIP2, GSAP, GSDMD, GSTK1, GUCA1A,
GUCA1ANB-GUCA1A, GUK1, GULP1, GXYLT2, GZMA, H1-2, H2AC4, H2AC8, H2BC13, H2BC5, H4C1, H4C11, H4C12, H4C13, H4C14, H4C15, H4C16, H4C2, H4C3, H4C4, H4C5, H4C6, H4C8, H4C9, HAPLN3,
HAS1, HBA1, HBA2, HBB, HBD, HBEGF, HCRTR1, HDX, HELB, HELZ2, HEPH, HERC6, HES1, HES7, HEXD, HEY1, HGD, HGF, HHIP, HHIPL2, HLA-DMA, HLA-DMB, HLA-DOA, HLA-DOB, HLA-DRA,
HLA-DRB1, HLA-DRB3, HLA-DRB4, HLA-DRB5, HLX, HMCN1, HMGCS1, HOXA7, HOXB6, HPS3, HPSE, HR, HS3ST1, HSBP1L1, HSD11B1, HSD17B6, HSH2D, HSPA12A, HSPA2, HSPB6, HSPB8, HSPG2, HTATIP2, ICAM1, ID4,
IDO1, IFI27, IFI27L1, IFI27L2, IFI30, IFI35, IFI44, IFI44L, IFIH1, IFIT1, IFIT1B, IFIT2, IFIT3, IFITM1, IFITM2, IFITM3, IGFBP3, IGFLR1, IGSF3, IKZF2, IL12A, IL12RB1, IL15, IL15RA, IL17B,
IL17C, IL17RD, IL18BP, IL18R1, IL23A, IL27RA, IL31RA, IL33, IL33R, IL4I1, IL6, IL7, INHBE, INSYN2B, IQSEC3, IRAG1, IRF1, IRF2, IRF6, IRF7, IRF8, IRF9, IRX3, IRX5, ISG15,
ISG20, ISL1, ISM2, ITGA6, ITGA7, ITGB3, ITGBL1, ITK, ITPKA, ITPKB, ITPR2, JAK2, KCNC4, KCND2, KCNE4, KCNH2, KCNK2, KCNK3, KCNMB4, KCNN4, KCTD14, KCTD4, KIAA1549, KIAA1549L, KIAA1671,
KICS2, KIF26B, KLF4, KLHDC7B, KLHL11, KLHL29, KLHL4, KRT17, KRT19, KRT39, KRT81, KYNU, L1CAM, LAG3, LAMA2, LAMC1, LAMC2, LAMP3, LAP3, LBX2, LFNG, LGALS3BP, LGALS9, LGALS9B, LGALS9C,
LGR4, LHFPL1, LHX4, LIMS2, LINGO2, LIPH, LMCD1, LMOD1, LONRF2, LPL, LRATD1, LRATD2, LRCH2, LRP1, LRP1B, LRRC15, LRRC32, LRRC37A, LRRC37A2, LRRC37A3, LRRC37B, LRRC4B, LRRC56, LRRC61, LRRC8E,
LRRTM2, LRRTM3, LSAMP, LUM, LXN, LY6E, LY6G5C, LY6K, LYN, LYRM1, LYRM9, MAB21L1, MAF, MAFB, MAGI1, MAMDC2, MAML3, MAN1C1, MAP2K6, MAP3K8, MAP3K9, MAPK8IP2, MASP1, MATN2, MCAM,
MCUB, MDK, MEDAG, MEGF6, MEGF9, MESP1, MFAP4, MFAP5, MFGE8, MFSD6, MGAT5, MGP, MICA, MICAL2, MICAL3, MICB, MITD1, MITF, MLC1, MLKL, MMAA, MMP13, MMP16, MMP25, MMRN2,
MN1, MNDA, MNS1, MOV10, MOXD1, MPZL3, MR1, MREG, MRGPRX2, MRGPRX3, MSC, MSI2, MSMO1, MT1X, MT2A, MTSS1, MTURN, MUC1, MX1, MX2, MYB, MYH10, MYH15, MYH8, MYO1B,
MYO1D, MYORG, MYOZ2, MYOZ3, MYRF, NAGS, NALCN, NAMPT, NAP1L3, NBEA, NCAM1, NDRG2, NDST1, NDST3, NEDD4L, NEFL, NEFM, NEGR1, NETO1, NEURL2, NFATC2, NFATC3, NFE2L3, NHLRC1, NHSL2,
NID2, NLRC3, NLRC4, NLRC5, NLRP3, NMI, NMNAT2, NNMT, NOG, NOL4, NOTCH3, NOVA2, NOXA1, NPR3, NPTX1, NPTXR, NPW, NPY, NPY4R, NPY4R2, NR4A1, NR4A3, NRK, NRXN3, NT5DC2,
NTM, NTN1, NTN5, NUB1, NUGGC, NUTM2A, NUTM2B, NUTM2D, NUTM2E, NUTM2F, NUTM2G, NXPH3, NYAP2, NYNRIN, OAS1, OAS2, OAS3, OASL, OAZ3, ODAPH, OGFR, OLFM2, OPTN, OR2I1, OTOGL,
P2RX1, PABIR3, PABPC4L, PADI1, PALMD, PAMR1, PAPLN, PAPPA2, PAQR5, PARM1, PARP10, PARP12, PARP14, PARP8, PARP9, PATL2, PC, PCDH10, PCDH12, PCDH19, PCDHGA11, PCDHGA12, PCDHGA2, PCDHGA4, PCDHGA7,
PCDHGB5, PCDHGC3, PCDHGC5, PCK2, PCLO, PCSK4, PDCD1LG2, PDE11A, PDE3A, PDE5A, PDLIM3, PDP1, PDZD8, PDZK1IP1, PDZRN4, PEG10, PELI2, PENK, PERM1, PHF11, PHLDA1, PHLPP1, PI16, PIEZO2, PIK3AP1,
PIM1, PIR, PKIB, PKP1, PLA1A, PLB1, PLCB1, PLCH2, PLEKHA6, PLEKHB1, PLEKHF1, PLEKHG6, PLEKHH1, PLEKHH2, PLIN4, PLN, PLSCR1, PLVAP, PLXDC2, PMAIP1, PML, PNPLA3, POGLUT2, POMK, PPA1,
PPME1, PPP1R15A, PPP1R3G, PPP2R2B, PRDM1, PRDM11, PRELP, PRKCQ, PRKN, PROCR, PRR15, PRR16, PRRG4, PRRT1, PRRT2, PRSS12, PRSS35, PRSS53, PRUNE2, PSAT1, PSENEN, PSG1, PSG3, PSG4, PSG6,
PSG7, PSG8, PSG9, PSMA3, PSMA4, PSMA6, PSMB10, PSMB8, PSMB9, PSME1, PSME2, PTGER2, PTGS2, PTN, PTPN22, PTPRD, PTPRF, PTPRN, PTPRO, PTPRQ, PTX3, PWP2, PXT1, PYCARD, PYGM,
PYHIN1, QPRT, RAB11FIP1, RAB17, RAB20, RAB31, RAB38, RAB39B, RAB40A, RAB40AL, RAB40B, RAB4B, RADX, RAMP1, RANBP2, RAPH1, RAPSN, RARRES1, RASAL3, RASGRP2, RASGRP3, RASL10B, RASL11A, RASSF2, RASSF9,
RBCK1, RBM24, RDH5, REC8, REL, RFLNB, RGN, RGS4, RGS7BP, RGS9, RHBDF2, RHBDL2, RHCE, RHD, RHEBL1, RIBC1, RIBC2, RIGI, RILP, RIPK2, RIPOR2, RIPOR3, RMI2, RNASEH2B, RND3,
RNF114, RNF125, RNF150, RNF19B, RNF208, RNF213, ROBO2, ROBO3, ROR1, RPS6KA2, RPS6KA5, RPS6KA6, RRAD, RSAD2, RSPO3, RTL9, RTP4, RUMY1, RUMY2, RUMY3, RUMY4, RYR3, S100A13, S100B, S1PR1,
SALL2, SAMD5, SAMD9L, SAMHD1, SAT1, SBSN, SCARF1, SCART1, SCD, SCGB3A2, SCIN, SCO2, SCRG1, SCYL3, SDC1, SDC2, SDSL, SEC24C, SECTM1, SELPLG, SEMA3B, SEMA3D, SEMA3F, SEMA4G, SEMA6A,
SEMA7A, SEPTIN4, SERINC5, SERPINA9, SERPINB1, SERPINB2, SERPINB3, SERPINB4, SERPINE2, SERPING1, SERTM2, SESN2, SFMBT1, SGCA, SGCD, SGCZ, SGMS2, SH2D5, SH2D6, SH3BP5, SH3PXD2B, SHANK1, SHANK2, SHFL, SHISA3,
SHPRH, SHROOM2, SHROOM3, SHROOM4, SIGLEC10, SIGLEC11, SIGLEC15, SIGLEC16, SIPA1L2, SLAMF8, SLC12A7, SLC14A1, SLC15A3, SLC16A12, SLC16A14, SLC16A2, SLC16A6, SLC16A9, SLC22A2, SLC22A23, SLC22A4, SLC24A3, SLC25A23, SLC25A28, SLC26A4,
SLC27A2, SLC29A2, SLC2A14, SLC2A3, SLC2A5, SLC35F3, SLC35F6, SLC37A1, SLC38A4, SLC39A10, SLC52A3, SLC68A1, SLC7A14, SLCO5A1, SLFN11, SLFN12, SLFN12L, SLFN13, SLIT3, SLITRK4, SLITRK5, SMCO2, SMIM10, SMIM10L2A, SMIM10L2B,
SMPD3, SMTNL1, SNAPC1, SNCAIP, SNN, SNTG2, SNX30, SOCS1, SOCS3, SORBS1, SORCS1, SORL1, SOX5, SP100, SP110, SP140, SP140L, SPARC, SPEG, SPINT2, SPNS1, SPOCK3, SPTA1, SPTBN2, SPTLC3,
SPX, SQLE, SQOR, SSC5D, SSTR2, ST6GALNAC3, ST8SIA1, STAB1, STAMBPL1, STAR, STAT1, STAT2, STAT4, STEAP1, STEAP1B, STEAP2, STOM, STRADA, STX11, STXBP2, STXBP5L, STXBP6, STYK1, SUCNR1, SULT1B1,
SULT1E1, SV2A, SVEP1, SYCP2, SYDE2, SYNPO2, SYNPO2L, SYT12, SYT7, SYTL2, SZT2, TAF4B, TAGLN3, TAP1, TAP2, TAPBP, TAPBPL, TAS2R19, TAS2R20, TAS2R30, TAS2R31, TAS2R33, TAS2R36, TAS2R43, TAS2R45,
TAS2R46, TAS2R50, TBX19, TBX5, TCAF2, TCAF2C, TCN2, TDRD7, TEAD4, TENM2, TENM3, TENM4, TENT4B, TESK2, TET1, TEX29, TGFA, THBS2, THEMIS2, THSD4, THSD7A, TIGD4, TIMP3, TINAGL1, TIPARP,
TLCD1, TLDC2, TLL1, TLN2, TLR3, TLR6, TMCO4, TMEM117, TMEM132A, TMEM140, TMEM158, TMEM171, TMEM184A, TMEM190, TMEM191B, TMEM191C, TMEM229B, TMEM268, TMEM35A, TMEM37, TMEM51, TMEM54, TMEM62, TMEM74B, TMEM86A,
TMPRSS9, TMTC1, TNFRSF10A, TNFRSF10B, TNFRSF10C, TNFRSF10D, TNFRSF11B, TNFRSF14, TNFRSF1B, TNFRSF9, TNFSF10, TNFSF13B, TNFSF18, TNIP1, TNIP3, TOX, TP53TG5, TPPP3, TRAFD1, TRAPPC3L, TRIB1, TRIB3, TRIM14, TRIM21, TRIM25,
TRIM38, TRIM56, TRIM69, TRNP1, TRPC3, TRPV4, TSC22D3, TSPAN14, TSPAN18, TSPAN2, TSPAN33, TTC3, TTLL1, TTYH2, TUB, TXNDC16, TXNDC5, TXNIP, TXNL4B, TYMP, TYRO3, UBA7, UBE2L6, UCP2, UNC13D,
USF1, USP18, USP34, USP41P, USP44, VAMP5, VASH1, VAT1L, VCAM1, VCL, VDR, VEGFC, VGLL3, VIT, VPS13A, VRK2, VWA3B, WARS1, WFDC1, WNT2B, WNT7B, XAF1, XIRP1, XRN1, YY2,
ZBED6, ZC3H12A, ZDHHC23, ZFHX4, ZFPM2, ZMAT3, ZMYND15, ZNF136, ZNF333, ZNF384, ZNF469, ZNFX1, ZNG1A, ZNG1B, ZNG1C, ZNG1E, ZNG1F, ZNRF2

Set: PMC7445411-CPR-53-e12862-s006.xlsx-Sheet1-Supplementary Table S4 Gene Expression Profiling Of NT-MSC And III-MSC MSC
Study: PMC7445411
